GO term: cysteine-type endopeptidase activator activity
Species: Bos taurus
Database: Gene Ontology annotations
Description: Binds to and increases the activity of a cysteine-type endopeptidase.
Identifier: GO:0140608
Parent terms: is a endopeptidase activator activity
Aspect: molecular function
Evidence codes: IBA biological aspect of ancestor; IEA electronic annotation

Genes annotated directly (3):
- NLRP1 (NLR family pyrin domain containing 1): enables, IBA; IEA
- PYCARD (PYD and CARD domain containing): enables, IBA
- TIMM50 (translocase of inner mitochondrial membrane 50): enables, IEA
